Organism: Homo sapiens
Source: KEA3, BioGRID 2021 library
Content: binding partners from BioGRID

Interacting proteins (34):
ARRB2, C1QA, CREB1, CREBBP, FADD, FAS, GLUL, GORASP1, GRB2, HEYL, HNRNPA1, HNRNPA2B1, HNRNPH1, HNRNPL, LIMD1, LIMK2, LIMS2, MTMR4, NR2F2, SIAH1, SIAH2, SRSF1, SRSF5, SUMO1, TGFB1I1,
TOX4, TP53, TP73, TRA2B, TRIM25, UBE2I, VIRMA, ZNF107, ZYX

Kinase: HIPK3 (homeodomain interacting protein kinase 3)
